microRNA set: regulation of transcription by RNA polymerase III (GO:0006359)
Species: Homo sapiens
Database: miEAA, GO Annotations indirect mature

microRNAs (149):
hsa-let-7b-5p, hsa-miR-106a-5p, hsa-miR-106b-5p, hsa-miR-1183, hsa-miR-1203, hsa-miR-1224-3p, hsa-miR-124-3p, hsa-miR-1260a, hsa-miR-1260b, hsa-miR-1277-5p, hsa-miR-141-3p, hsa-miR-146b-3p, hsa-miR-16-5p, hsa-miR-17-5p, hsa-miR-185-3p, hsa-miR-18a-3p, hsa-miR-190a-3p, hsa-miR-1910-5p, hsa-miR-1915-5p, hsa-miR-200a-3p, hsa-miR-20a-5p, hsa-miR-20b-5p, hsa-miR-215-3p, hsa-miR-218-5p, hsa-miR-219b-3p,
hsa-miR-221-5p, hsa-miR-223-3p, hsa-miR-26a-5p, hsa-miR-26b-5p, hsa-miR-299-3p, hsa-miR-302a-3p, hsa-miR-302b-3p, hsa-miR-302c-3p, hsa-miR-302d-3p, hsa-miR-302e, hsa-miR-302f, hsa-miR-30a-5p, hsa-miR-3123, hsa-miR-3128, hsa-miR-3136-3p, hsa-miR-3157-5p, hsa-miR-3173-5p, hsa-miR-3189-5p, hsa-miR-3190-5p, hsa-miR-328-3p, hsa-miR-335-3p, hsa-miR-335-5p, hsa-miR-3529-3p, hsa-miR-362-5p, hsa-miR-3658,
hsa-miR-3675-3p, hsa-miR-372-3p, hsa-miR-373-3p, hsa-miR-374a-5p, hsa-miR-3919, hsa-miR-3926, hsa-miR-3973, hsa-miR-4274, hsa-miR-4292, hsa-miR-4308, hsa-miR-4438, hsa-miR-4470, hsa-miR-4491, hsa-miR-449b-3p, hsa-miR-4536-5p, hsa-miR-4657, hsa-miR-4659a-3p, hsa-miR-4659b-3p, hsa-miR-4684-5p, hsa-miR-4691-3p, hsa-miR-4698, hsa-miR-4699-3p, hsa-miR-4701-5p, hsa-miR-4731-5p, hsa-miR-4758-3p,
hsa-miR-4778-3p, hsa-miR-4793-5p, hsa-miR-5008-5p, hsa-miR-500a-5p, hsa-miR-500b-5p, hsa-miR-5011-5p, hsa-miR-502-5p, hsa-miR-5089-5p, hsa-miR-511-3p, hsa-miR-512-3p, hsa-miR-5189-3p, hsa-miR-5193, hsa-miR-519d-3p, hsa-miR-520a-3p, hsa-miR-520b-3p, hsa-miR-520c-3p, hsa-miR-520d-3p, hsa-miR-520e-3p, hsa-miR-520f-5p, hsa-miR-520g-3p, hsa-miR-520h, hsa-miR-526b-3p, hsa-miR-532-3p, hsa-miR-548at-5p, hsa-miR-548c-3p,
hsa-miR-548s, hsa-miR-555, hsa-miR-5579-5p, hsa-miR-5580-3p, hsa-miR-5589-5p, hsa-miR-5680, hsa-miR-5696, hsa-miR-5699-5p, hsa-miR-576-3p, hsa-miR-579-3p, hsa-miR-588, hsa-miR-592, hsa-miR-597-5p, hsa-miR-607, hsa-miR-6085, hsa-miR-6089, hsa-miR-619-5p, hsa-miR-626, hsa-miR-6504-3p, hsa-miR-6506-5p, hsa-miR-6516-3p, hsa-miR-663b, hsa-miR-664b-3p, hsa-miR-6749-3p, hsa-miR-6771-3p,
hsa-miR-6791-3p, hsa-miR-6791-5p, hsa-miR-6799-3p, hsa-miR-6807-5p, hsa-miR-6813-5p, hsa-miR-6814-5p, hsa-miR-6829-3p, hsa-miR-6829-5p, hsa-miR-6841-3p, hsa-miR-6861-5p, hsa-miR-6876-3p, hsa-miR-6881-3p, hsa-miR-7108-5p, hsa-miR-7112-5p, hsa-miR-7151-3p, hsa-miR-7154-5p, hsa-miR-7155-3p, hsa-miR-7159-3p, hsa-miR-7976, hsa-miR-8060, hsa-miR-8073, hsa-miR-874-3p, hsa-miR-877-3p, hsa-miR-93-5p
